sensory perception of pain
Bos taurus, Gene Ontology annotations

The series of events required for an organism to receive a painful stimulus, convert it to a molecular signal, and recognize and characterize the signal. A painful stimulus is any physical or chemical event that has the potential to cause tissue damage (actual or perceived) and activates the nociceptive system.

Identifier: GO:0019233
Parent terms: is a sensory perception
Child terms with annotated genes: detection of temperature stimulus involved in sensory perception of pain (7); detection of mechanical stimulus involved in sensory perception of pain (3); detection of chemical stimulus involved in sensory perception of pain (1)
Aspect: biological process
Evidence codes: IBA biological aspect of ancestor; IEA electronic annotation; ISS sequence or structural similarity

Genes annotated directly (6):
- MME (membrane metalloendopeptidase): involved in, ISS; IEA
- OPRM1 (opioid receptor mu 1): involved in, IBA; ISS
- OPRK1 (opioid receptor kappa 1): involved in, ISS; IBA
- CCL2 (chemokine (C-C motif) ligand 2): involved in, ISS
- RETREG1 (reticulophagy regulator 1): involved in, ISS
- TAC1 (tachykinin precursor 1): involved in, ISS

Genes annotated directly: involved in, IEA (9):
A0AAF6YH10 GRM1 MAPK3 NIPSNAP1 NLGN2 PRDM12 SCN11A SLC45A4 TRPA1

Genes annotated directly: involved in, IBA (8):
- ARRB2 (arrestin beta 2)
- OPRL1 (opioid related nociceptin receptor 1)
- PDYN (prodynorphin)
- PENK (proenkephalin)
- PNOC (prepronociceptin)
- SCN10A (sodium voltage-gated channel alpha subunit 10)
- SCN2A (sodium voltage-gated channel alpha subunit 2)
- SCN4A (sodium voltage-gated channel alpha subunit 4)

Further genes annotated to more specific terms (7):
TRPV1, MMP24, SCRN3, ANO1, TMEM120A, EPHB1, SCN1A
